Organism: Homo sapiens
Source: Enrichr library Rummagene transcription factors
Set type: gene sets mined from supplementary tables of open-access papers
Resource: https://rummagene.com/

Genes (33):
- ADNP (activity dependent neuroprotector homeobox)
- ADORA1 (adenosine A1 receptor)
- BPTF (bromodomain PHD finger transcription factor)
- BRDT (bromodomain testis associated)
- CD34 (CD34 molecule)
- CD79B (CD79b molecule)
- CHST1 (carbohydrate sulfotransferase 1)
- CTNNAL1 (catenin alpha like 1)
- CX3CR1 (C-X3-C motif chemokine receptor 1)
- DNA2 (DNA replication helicase/nuclease 2)
- EMP3 (epithelial membrane protein 3 (MAM blood group))
- FAM20C (FAM20C golgi associated secretory pathway kinase)
- FMNL2 (formin like 2)
- GOLGB1 (golgin B1)
- HTRA3 (HtrA serine peptidase 3)
- HUWE1 (HECT, UBA and WWE domain containing E3 ubiquitin protein ligase 1)
- KLF2 (KLF transcription factor 2)
- LIMD1 (LIM domain containing 1)
- MYO1B (myosin IB)
- NINJ1 (ninjurin 1)
- PDCD1 (programmed cell death 1)
- PEAK1 (pseudopodium enriched atypical kinase 1)
- PKP4 (plakophilin 4)
- POU5F2 (POU domain class 5, transcription factor 2)
- PPFIA4 (PPFI scaffold protein A4)
- SERPINF1 (serpin family F member 1)
- SLC1A3 (solute carrier family 1 member 3)
- SNAP29 (synaptosome associated protein 29)
- SPEG (striated muscle enriched protein kinase)
- STX4 (syntaxin 4)
- TEPSIN (TEPSIN adaptor related protein complex 4 accessory protein)
- VPS13B (vacuolar protein sorting 13 homolog B)
- XCR1 (X-C motif chemokine receptor 1)

Gene list: PMC6892408-LSA-2019-00453 TableS6.xlsx-DEG CX3CR1 LPS MG LPSOnly KOvsW-name IRF6
Study: PMC6892408
